ETV6 (ETS variant transcription factor 6)
Homo sapiens, ChEA3 tissue library, innate immunity

Content: genes co-expressed with the factor in samples of this tissue

Co-expressed genes (300):
FMNL1, CSF2RA, TRIM38, DAPP1, NUP62, ARF6, CD86, ARAF, SH3KBP1, GMIP, IKBKB, CYTH1, ICOSLG, EHBP1L1, ZMIZ2, MBD2, PLD2, GPR160, DCAF15, ARMH3, STAT6, ARHGAP45, WDR33, CHFR, RELT,
EDEM1, SEMA4A, MYO1G, PRR13, CAMTA2, NR1H2, MOB3A, CRTC2, ADPGK, CHRAC1, CYTIP, KDM2B, WAS, ACOT9, OTUD5, GPSM3, RUNX3, SYMPK, ERMN, WHAMM, USP4, ARRB2, MLLT6, RFTN1, RAB4B,
HLA-C, SRGN, HLA-E, DPP9, TEPSIN, SSH1, SPI1, PRR14, SLC9A8, MYPOP, ANXA7, REL, STK4, CSK, AKNA, ADAM8, ZNF142, HSH2D, ETV3, SH2B3, KLF13, TFE3, DNAJB12, CNOT11, HOMEZ,
RAPGEF1, MAP3K14, NUP98, NADSYN1, WIPF1, EME2, IRAK4, PFN1, ELF4, TNK2, TOR4A, PIP4P1, ATF5, IKBKG, ZMYND15, RUNX1, SYNGR2, LRCH4, CBX6, ALG2, HLA-B, RHOG, CD74, RELB, CST7,
UBE2F, FBRS, ID2, PHETA2, PRRG4, HCLS1, IFNAR2, PCNX3, RNF114, RASSF5, IL4I1, CSNK1G2, ZNF746, KDM8, TBC1D17, CXCL16, NKIRAS2, NFATC2IP, SAMSN1, BMAL2, GORASP1, NECAP2, VDR, RFFL, OSTF1,
EOLA1, EHD4, NAA60, ZNF710, CFLAR, CSF2RB, BICRA, WWP2, SH3BP1, ARPC2, KXD1, SLC43A2, NAPA, SETD1B, TYK2, LAD1, IRF2, NDE1, TNFRSF1A, ZNF865, GRK3, SLC37A1, YY1AP1, TSC22D4, NPLOC4,
MAP3K11, PRMT2IP, THEMIS2, RP11-2C24.9, SERTAD3, SHKBP1, TRIM26, CD83, FNBP1, LY6G5B, PDE4A, RALY, RREB1, TANK, ZNF317, HPS1, PIK3R5, BID, MVP, PPP1R35, ZNF384, RIN3, PITPNA, TAPBP, RCC2,
PTCD1, AHR, IL13RA1, ZNF513, LGALS9, ERVK3-1, DENND1B, E2F4, WBP11, EML3, ARHGDIA, ARPC4, GNA15, APBA3, APEX2, OPA3, CTDP1, HLA-DPB1, AKT1S1, RAD23A, LMF2, ZXDC, SNX11, ZNF394, RP11-274B21.3,
CUX1, CHKB, GOLGA8H, ATP13A1, HDAC10, GRK2, NR4A3, PPP1R18, ZDHHC18, IFNGR2, INO80E, ST3GAL5, RP11-291L22.9, NUBP1, TMEM123, B2M, CNPPD1, IKZF1, RNF31, VPS29, AUP1, GGA3, CSNK2B, JADE2, PPP1R12C,
LYN, SUMO3, HIVEP1, CAPN3, RP11-274B21.4, SP100, TES, SWAP70, REPIN1, DUSP22, SRSF7, POGLUT1, MYO18A, VTI1A, CLIC2, ARHGAP22, R3HDM4, PTPN2, RBM3, PLAGL1, FIZ1, SRF, NUB1, ZNF350, FPR3,
TOMM34, RTEL1-TNFRSF6B, ELF1, URM1, RP13-104F24.3, HLA-DMA, CAPN15, CDC42SE1, PRKCD, ZBTB45, HLA-DPA1, UBE2Z, TBC1D22A, SAT1, VRK2, DAGLB, GPR183, LAMP3, AD000671.6, PRDM1, CORO7, SVBP, HLA-DQB1, TPM3P9, ZNF230,
BMF, SLC10A3, ST8SIA4, SAP25, CCNDBP1, TJAP1, TIMM17B, ARHGEF1, VMA12, ZBTB46, ZBTB7B, PPTC7, NEU3, CIMAP1B, SMG9, ULK4P3, LRP5L, ARHGAP31, ARRDC2, ST3GAL2, CLK2, MAP2K7, ZNF707, TIRAP, TTYH2
